Disease: dystonia 28, childhood-onset
Species: Mus musculus
Database: Alliance of Genome Resources disease annotations
Description: A dystonia characterized by onset of progressive dystonia in the first decade of life resulting in gait upper limbs, neck, and orofacial region difficulties, elongated face with bulbous nose, some have abnormal eye movements and potential delayed motor and/or cognitive development with mild intellectual disability that has material basis in heterozygous mutation in the KMT2B gene on chromosome 19p13.
Identifier: DOID:0060936
Synonyms: DYT28
Parent terms: is a autosomal dominant disease; is a dystonia
Evidence codes: IEA electronic annotation

Associated genes (1):
- Kmt2b (lysine (K)-specific methyltransferase 2B): implicated via orthology, IEA based on KMT2B (Hsa)
